GO term: phosphorylation
Species: Candida parapsilosis CDC317
Database: Gene Ontology annotations
Description: The process of introducing a phosphate group into a molecule, usually with the formation of a phosphoric ester, a phosphoric anhydride or a phosphoric amide.
Identifier: GO:0016310
Parent terms: is a phosphate-containing compound metabolic process
Child terms with annotated genes: protein phosphorylation (94)
Aspect: biological process
Evidence codes: IEA electronic annotation

Genes annotated directly: acts upstream of or within, IEA (5):
CHK1, CPAR2_405490, NIK1, PDK2, SLN1

Further genes annotated to more specific terms (93):
- YCK2 (serine/threonine protein kinase)
- GIN4 (protein kinase)
- CPAR2_407630 (uncharacterized protein)
- HRK1 (putative serine/threonine protein kinase)
- CDC15 (serine/threonine protein kinase)
- CPAR2_108840 (putative serine/threonine protein kinase)
- PRK1 (serine/threonine protein kinase)
- SHA3 (putative serine/threonine protein kinase)
- IME2 (protein kinase)
- SWE1 (tyrosine protein kinase)
- RAD53 (serine/threonine/tyrosine protein kinase)
- DUN1 (serine/threonine protein kinase)
- GCN2 (serine/threonine-protein kinase)
- CPAR2_103760 (serine/threonine protein kinase)
- HOG1 (mitogen-activated protein kinase)
- CPAR2_405120 (cyclin-dependent serine/threonine protein kinase)
- CPAR2_205070 (serine/threonine protein kinase)
- TPK2 (cAMP-dependent protein kinase catalytic subunit)
- CPAR2_602210 (uncharacterized protein)
- MPS1 (serine/threonine/tyrosine protein kinase)
- FUN31 (serine/threonine protein kinase)
- CPAR2_107760 (protein kinase)
- ATG1 (serine/threonine protein kinase)
- NPR1 (serine/threonine protein kinase)
- SSK2 (mitogen-activated protein kinase kinase kinase)
- CDC5 (polo kinase)
- CPAR2_302540 (serine/threonine protein kinase)
- RCK2 (serine/threonine protein kinase)
- CLA4 (serine/threonine protein kinase)
- CPAR2_801360 (protein kinase)
- CPAR2_401830 (serine/threonine protein kinase)
- CPAR2_700710 (PDPK1 family serine/threonine-protein kinase)
- TPK1 (cAMP-dependent protein kinase catalytic subunit TPK1)
- CPAR2_502490 (serine/threonine protein kinase)
- IRE1 (bifunctional endoribonuclease/protein kinase)
- KIC1 (putative serine/threonine protein kinase)
- PTK2 (protein kinase)
- CPAR2_207500 (uncharacterized protein)
- CRK1 (cyclin-dependent serine/threonine protein kinase)
- CPAR2_702870 (putative serine/threonine protein kinase)
- CPAR2_207170 (serine/threonine protein kinase)
- PBS2 (mitogen-activated protein kinase kinase)
- HSL1 (protein kinase)
- CPAR2_406290 (serine/threonine protein kinase)
- PKC1 (protein kinase C)
- RIM15 (protein kinase)
- CKA2 (casein kinase 2 catalytic subunit)
- PAN3 (Pan3p)
- BCK1 (mitogen-activated protein kinase kinase kinase)
- CMK1 (protein kinase)
- KNS1 (serine/threonine protein kinase)
- CPAR2_301160 (uncharacterized protein)
- SCH9 (serine/threonine protein kinase)
- DBF2 (serine/threonine-protein kinase)
- AKL1 (serine/threonine protein kinase)
- CPAR2_701900 (uncharacterized protein)
- CPAR2_208870 (uncharacterized protein)
- MKC1 (mitogen-activated serine/threonine-protein kinase)
- HST7 (mitogen-activated protein kinase kinase)
- CKA1 (casein kinase 2 catalytic subunit)
- CAK1 (cyclin-dependent protein kinase-activating kinase)
- CBK1 (serine/threonine protein kinase)
- CEK2 (Cek2p)
- CPAR2_602180 (serine/threonine/tyrosine protein kinase)
- YAK1 (serine/threonine protein kinase)
- KSP1 (putative serine/threonine protein kinase)
- CPAR2_212760 (non-specific serine/threonine protein kinase)
- KIN3 (serine/threonine protein kinase)
- CPAR2_806480 (serine/threonine protein kinase)
- CPAR2_301780 (putative protein kinase)
- CPAR2_804940 (uncharacterized protein)
- CPAR2_503020 (serine/threonine protein kinase)
- CPAR2_105560 (uncharacterized protein)
- PRR2 (Prr2p)
- SNF1 (AMP-activated serine/threonine-protein kinase catalytic subunit)
- STE11 (mitogen-activated protein kinase kinase kinase)
- CPAR2_405710 (putative serine/threonine protein kinase)
- VPS15 (ubiquitin-binding serine/threonine protein kinase)
- PHO85 (cyclin-dependent serine/threonine-protein kinase)
- BUB1 (protein kinase)
- CDC28 (cyclin-dependent serine/threonine-protein kinase)
- CPAR2_404320 (casein kinase)
- CPAR2_211240 (protein kinase)
- RIO2 (protein kinase)
- CPAR2_211130 (GSK family serine/threonine-protein kinase)
- CSK1 (mitogen-activated protein kinase)
- IPL1 (aurora kinase)
- CPAR2_207040 (TFIIH complex serine/threonine-protein kinase subunit)
- SSN3 (cyclin-dependent serine/threonine protein kinase)
- KIN2 (serine/threonine protein kinase)
- MKK2 (mitogen-activated protein kinase kinase)
- CEK1 (mitogen-activated serine/threonine-protein kinase)
- PKH3 (protein kinase)
